Sandestig-Stefanova syndrome
Mus musculus, Alliance of Genome Resources disease annotations

A syndrome that is characterized by microcephaly, trigonocephaly, congenital cataracts, microphthalmia, facial findings, camptodactyly, periventricular white matter loss, thin corpus callosum, delayed myelination, and poor prognosis and that has material basis in homozygous mutation in the NUP188 gene on chromosome 9q34.

Identifier: DOID:0081272
Synonyms: SANDSTEF
Parent terms: is a autosomal recessive disease; is a syndrome; is a Congenital, Hereditary, and Neonatal Diseases and Abnormalities
Evidence codes: IEA electronic annotation

Associated genes (1):
- Nup188 (nucleoporin 188): implicated via orthology, IEA based on NUP188 (Hsa), Nup188 (Dme)
